Organism: Saccharomyces cerevisiae S288C
Source: Alliance of Genome Resources disease annotations
Evidence codes: IEA electronic annotation

Associated genes (1):
- IDH2 (isocitrate dehydrogenase (NAD(+)) IDH2): implicated via orthology, IEA based on Idh3a (Dme)

Further genes annotated to more specific terms (14):
GFA1, CCH1, ALG14, YMR085W, CTP1, ALG7, CAT2, ARC15, MRX20, SNC1, YMR084W, PTP1, ALG2, SPO20

Disease: neuromuscular junction disease
A neuromuscular disease that is characterized by the disfunction of conduction through the neuromuscular junction.
Identifier: DOID:439
Synonyms: neuromuscular junction diseases; Neuromuscular Junction Disorder; neuromuscular junction disorders; Neuromuscular Junction Toxic Disorders; Neuromuscular Transmission Disorder; neuromuscular transmission disorders
Parent terms: is a neuromuscular disease
Child terms with annotated genes: congenital myasthenic syndrome (12); myasthenia gravis (3)
